Organism: Mus musculus
Source: Alliance of Genome Resources disease annotations
Evidence codes: IEA electronic annotation

Associated genes (1):
- Hivep2 (human immunodeficiency virus type I enhancer binding protein 2): implicated via orthology, IEA based on HIVEP2 (Hsa)

Disease: autosomal dominant intellectual developmental disorder 43
An autosomal dominant intellectual developmental disorder characterized by delayed psychomotor development with impaired intellectual development and poor speech, hypotonia, and nonspecific dysmorphic features that has material basis in an autosomal dominant mutation of the HIVEP2 gene on chromosome 6q24.2.
Identifier: DOID:0070073
Synonyms: autosomal dominant mental retardation 43; autosomal dominant non-syndromic intellectual disability 43; intellectual disability, autosomal dominant 43; MRD43
Parent terms: is a autosomal dominant intellectual developmental disorder
